GO term: embryo sac central cell differentiation
Species: Arabidopsis thaliana
Database: Gene Ontology annotations
Description: The process in which the two uncellularized polar nuclei cellularize, fuse and acquire the specialized features of a mononucleate diploid central cell.
Identifier: GO:0009559
Synonyms: embryo sac endosperm mother cell differentiation; female gametophyte central cell differentiation
Parent terms: is a cell differentiation; part of megagametogenesis
Child terms with annotated genes: polar nucleus fusion (30)
Aspect: biological process
Evidence codes: IMP mutant phenotype

Genes annotated directly (2):
- AGL61 (AGAMOUS-like 61): acts upstream of or within, IMP PMID:18599653
- AT3G49080 (Ribosomal protein S5 domain 2-like superfamily protein): acts upstream of or within, IMP PMID:29312411

Further genes annotated to more specific terms (30):
- AT1G76110 (HMG (high mobility group) box protein with ARID/BRIGHT DNA-binding domain-containing protein)
- AT5G23405 (HMG-box (high mobility group) DNA-binding family protein)
- BLH1 (BEL1-like homeodomain 1)
- CPSF73-II (cleavage and polyadenylation specificity factor 73 kDa subunit-II)
- EDA24 (Plant invertase/pectin methylesterase inhibitor superfamily protein)
- EDA25 (CCAAT-binding factor)
- EDA30 (O-fucosyltransferase family protein)
- EDA31 (Homeodomain-like superfamily protein)
- EDA32 (Putative endonuclease or glycosyl hydrolase)
- EDA34 (Calcium-binding EF-hand family protein)
- EDA35 (temperature sensing protein-like protein)
- EDA36 (Pyridoxal phosphate (PLP)-dependent transferases superfamily protein)
- EDA39 (calmodulin-binding family protein)
- EDA40 (Zinc finger (C3HC4-type RING finger) family protein)
- EDA41 (FBD, F-box and Leucine Rich Repeat domains containing protein)
- GFA2 (gametophytic factor 2)
- HMG (high mobility group)
- HMGB6 (high-mobility group box 6)
- IND (basic helix-loop-helix (bHLH) DNA-binding superfamily protein)
- MEE23 (FAD-binding Berberine family protein)
- NFD1 (Ribosomal protein L21)
- NFD2 (Ribonuclease III family protein)
- NFD3 (Ribosomal L18p/L5e family protein)
- NFD4 (Major facilitator superfamily protein)
- NFD5 (pentatricopeptide (PPR) repeat-containing protein)
- NFD6 (nuclear fusion defective 6)
- NOP10 (nucleolar RNA-binding Nop10p family protein)
- SBP2 (selenium-binding protein 2)
- SYCO ARATH (Cysteinyl-tRNA synthetase, class Ia family protein)
- WDR55 (transducin family protein / WD-40 repeat family protein)
